somite 29
Danio rerio, ZFIN single-gene phenotypes, by affected structure or process

Undifferentiated mesodermal component of early tail segment 29 or metamere, derived from paraxial mesoderm; forms the myotome, sclerotome and perhaps dermatome.

Identifier: ZFA:0000981
Parent terms: is a somite
Aspect: zebrafish anatomy

Genes whose perturbation gives this phenotype (1):
- supt6h (SPT6 homolog, histone chaperone and transcription elongation factor): (aplastic) supt6h<sbu2/sbu2> ZDB-PUB-070629-6
